SMC3 (cohesin subunit SMC3)
Saccharomyces cerevisiae, TFLink, small- and large-scale evidence

Targets (17):
TFC3 ECM15 DUR1 MET14 PGM1 RRP6 MSP1 NUP60 LOT6 LOC1 IRC22 AVT1 CIT3 TEN1 ERG26 RRT15 OSH7
